Organism: Drosophila melanogaster
Source: Gene Ontology annotations (part 6 of 6)
Aspect: molecular function
Further genes annotated only to more specific terms: 1157
Evidence codes: IPI physical interaction; ISS sequence or structural similarity

Genes annotated directly, continued:
- Hsp83: enables, IPI with Nelf-E PMID:22579285; IPI with ND-42, sicily PMID:23509070; IPI with mora PMID:31907206
- shrb (shrub): enables, IPI with borr PMID:22724069
- jar (jaguar): enables, IPI with mira PMID:12586070; IPI with CLIP-190 PMID:9472041
- Ote: enables, IPI with Lam PMID:9632815
- Phb1: enables, IPI with dind PMID:35115400; IPI with Phb2 PMID:35115400
- His4:CG33887: enables, IPI with asf1 PMID:10591219; IPI with UniProtKB:Q92831 PMID:16322561; IPI with UniProtKB:Q92831 PMID:16415179; IPI with UniProtKB:O94267 PMID:18579787
- Ubx (Ultrabithorax): enables, IPI with DIP1 PMID:15039447; IPI with Smox PMID:16455680; IPI with hry PMID:16455680; IPI with al PMID:16455680; 4 more
- mEFTu2: enables, IPI with mEFTs PMID:14605208; IPI with mEFTs PMID:37061542
- papi: enables, IPI with me31B PMID:21447556; IPI with tral PMID:21447556; IPI with TER94 PMID:21447556; IPI with AGO3 (occurs in P granule) PMID:21447556; 2 more
- mira (miranda): enables, IPI with flfl PMID:19204120; IPI with stau PMID:26423004
- bic: enables, IPI with Nacalpha PMID:14605208; IPI with Arp10 PMID:37061542; IPI with Nacalpha PMID:38944040
- IKKepsilon: enables, IPI with spn-F PMID:14605208; IPI with Diap1 PMID:16887178; IPI with spn-F PMID:18796167; IPI with spn-F PMID:24019068; 2 more
- RpLP0: enables, IPI with RpLP1 PMID:14605208
- Pka-R2: enables, IPI with Akap200 PMID:10480936; IPI with Akap200 PMID:10480937; IPI with CG9368 PMID:37061542
- unc79: enables, IPI with na PMID:24223770
- Syx16: enables, IPI with alphaSnap PMID:14605208; IPI with Vps45 PMID:18685079; IPI with alphaSnap PMID:19079254; IPI with car, Vps33B PMID:19158398; 1 more
- Act79B: enables, IPI with Act42A PMID:37061542; IPI with Act87E PMID:38944040
- Wnt5: enables, IPI with por PMID:11821428
- U2af50: enables, IPI with U2af38 PMID:14605208; IPI with U2af38 PMID:21406555; IPI with U2af38 PMID:25294943
- CG9426: enables, IPI with Cul3 PMID:17880263
- SkpB: enables, IPI with Fsn PMID:14605208; IPI with CG7148 PMID:14605208; IPI with CG8272 PMID:15575970; IPI with ntc PMID:15575970; 8 more
- GstD4: enables, IPI with GstD6 PMID:14605208; IPI with GstD6 PMID:19079254
- tud: enables, IPI with aub PMID:19959991; IPI with AGO3 PMID:19959991
- beat-IIb: enables, IPI with side PMID:23827685; IPI with side-IV PMID:23827685
- CG13510 (uncharacterized protein): enables, IPI with Nca PMID:37061542
- pix: enables, IPI with eIF3d1 PMID:17392269
- DNAlig4: enables, IPI with FB:FBgn0069301 PMID:14704177
- Hmr: enables, IPI with Lhr PMID:24239514; IPI with Lhr PMID:24651406
- rtp: enables, IPI with ninaC PMID:20739554; IPI with ninaC PMID:25822849
- Psf1: enables, IPI with Sld5 PMID:14605208; IPI with Sld5 PMID:21378962; IPI with Sld5 PMID:38944040
- dpr1: enables, IPI with cDIP PMID:23827685; IPI with DIP-theta PMID:23827685; IPI with DIP-eta PMID:23827685
- btl: enables, IPI with stumps PMID:15082772
- CG8142: enables, IPI with RfC4 PMID:20353594; IPI with RfC4 PMID:38944040
- His2A:CG33865: enables, IPI with cid PMID:17676993
- Tlk: enables, IPI with asf1 PMID:14561777
- Fbw5: enables, IPI with pic PMID:18381890
- Src64B: enables, IPI with slo PMID:10234050; IPI with Raf PMID:18494562
- Atg1: enables, IPI with sqa PMID:21169990; IPI with Atg101 PMID:24895579
- Rab27: enables, IPI with Rph PMID:14722103
- Ibf1: enables, IPI with Ibf2 PMID:14605208; IPI with Cp190 PMID:24502977; IPI with Cp190 (occurs in nucleus) PMID:24502977; IPI with Ibf2 PMID:37061542; 1 more
- His4:CG33875: enables, IPI with asf1 PMID:10591219; IPI with UniProtKB:Q92831 PMID:16322561; IPI with UniProtKB:Q92831 PMID:16415179; IPI with UniProtKB:O94267 PMID:18579787
- kra: enables, IPI with RpL5 PMID:16870348
- CG5347 (uncharacterized protein): enables, IPI with eIF4E1 PMID:37061542
- His2B:CG33908: enables, IPI with UniProtKB:O15265 PMID:20634802
- dl (dorsal): enables, IPI with cact PMID:10842059; IPI with tamo PMID:12653959; IPI with tamo (occurs in cytoplasm) PMID:12653959; IPI with Dif PMID:20679214; 4 more
- PolG2: enables, IPI with PolG1 (occurs in gamma DNA polymerase complex) PMID:11294646; IPI with PolG1 (occurs in gamma DNA polymerase complex) PMID:15537632
- inaC: enables, IPI with inaD PMID:11342563; IPI with inaD PMID:21703451
- PolH: enables, IPI with Rev1 PMID:18242152
- hale: enables, IPI with Cpr72Ea PMID:14605208; IPI with brk PMID:14605208; IPI with CG12307 PMID:37061542
- dpr12: enables, IPI with DIP-delta PMID:23827685; IPI with cDIP PMID:23827685
- eff (effete): enables, IPI with CG13344 PMID:14605208; IPI with CG13344 PMID:37061542; IPI with sina PMID:9267026
- sqz: enables, IPI with Rel PMID:30995488
- slbo: enables, IPI with crc PMID:23661758
- SsRbeta: enables, IPI with Dad1 PMID:37061542; IPI with Dad1 PMID:38944040
- Traf4: enables, IPI with baz PMID:17139248; IPI with UniProtKB:O96782 PMID:17139248
- Miga: enables, IPI with zuc PMID:26711011
- CG33523: enables, IPI with Sk2 PMID:38944040
- CASK: enables, IPI with CaMKII PMID:14687552; IPI with eag PMID:15901771; IPI with veli PMID:37061542; IPI with CG13501 PMID:37061542; 1 more
- Myd88: enables, IPI with Fadd PMID:11606776; IPI with Tl PMID:11606776; IPI with Tl PMID:11743586; IPI with tub PMID:12351681; 2 more
- Taf5: enables, IPI with e(y)3 PMID:19541607
- Tudor-SN: enables, IPI with Fmr1, vig, AGO2 PMID:14508492
- Rpn13: enables, IPI with CG15262 PMID:14605208
- Roc1a: enables, IPI with Ufd1 PMID:23747190
- Sumo (Small ubiquitin like modifier): enables, IPI with gro PMID:21343912; IPI with bcd PMID:22584054
- ph-p: enables, IPI with barr PMID:11172718; IPI with corto PMID:12771214; IPI with Scm PMID:19494831; IPI with Scm PMID:9343432
- spi: enables, IPI with aos PMID:15329724; IPI with aos PMID:18500331; IPI with Egfr PMID:20723758
- Nipped-B: enables, IPI with Mau2 PMID:16802858
- beat-Va: enables, IPI with side-VI PMID:23827685
- Actbeta: enables, IPI with Fs PMID:18077144
- ATPsynbeta: enables, IPI with CG10340 PMID:14605208; IPI with CG10340 PMID:25294943
- CG32450: enables, IPI with CG32655 PMID:22425994
- CG4270: enables, IPI with CG10164 PMID:14605208; IPI with CG10164 PMID:37061542
- Nnf1a: enables, IPI with Mis12 PMID:26911623; IPI with Mis12 PMID:37061542; IPI with Mis12 PMID:38944040
- baz (bazooka): enables, IPI with par-6 PMID:11146625; IPI with 14-3-3epsilon PMID:14675534; IPI with Traf4 PMID:17139248; IPI with aPKC PMID:18854163; 4 more
- CG12321: enables, IPI with PSMG1 PMID:37061542; IPI with PSMG1 PMID:38944040
- mRpL40: enables, IPI with mRpL46 PMID:14605208; IPI with mRpL46 PMID:38944040
- Su(var)3-3: enables, IPI with CoRest PMID:15306652
- CG13117: enables, IPI with AnxB9 PMID:14605208; IPI with AnxB9 PMID:37061542; IPI with AnxB9 PMID:38944040
- BicD: enables, IPI with Rab6 PMID:17329360; IPI with Chc PMID:20111007
- key: enables, IPI with IKKbeta PMID:11018014; IPI with IKKbeta PMID:38944040
- e(y)2: enables, IPI with Taf9 PMID:11438676; IPI with su(Hw) PMID:17643381; IPI with xmas PMID:18034162; IPI with xmas (occurs in nuclear envelope; occurs in polytene chromosome) PMID:18034162; 5 more
- unc-5: enables, IPI with sns PMID:23827685
- eIF4E4: enables, IPI with Thor PMID:15804566
- CG13097: enables, IPI with CG11920 PMID:14605208
- LTV1: enables, IPI with MED4 PMID:15477388; IPI with MED21 PMID:15477388
- CG2147: enables, IPI with sina PMID:14605208; IPI with sinah PMID:14605208; IPI with sina PMID:37061542
- Rpn6: enables, IPI with Rpn7 PMID:22187461
- Slip1: enables, IPI with slo PMID:9502797
- Taf10b: enables, IPI with Taf8 PMID:11134347
- Ada2b: enables, IPI with UniProtKB:O76216 PMID:12482983; IPI with UniProtKB:O76216 (occurs in histone acetyltransferase complex) PMID:12482983; IPI with Gcn5 PMID:15340070; IPI with UniProtKB:O76216 (occurs in histone acetyltransferase complex) PMID:18034162
- RabGGTa: enables, IPI with RabGGTb PMID:14605208; IPI with Rep PMID:24492843; IPI with RabGGTb PMID:24492843; IPI with RabGGTb PMID:38944040
- RpS10b: enables, IPI with UniProtKB:O96757 PMID:12767830
- tim: enables, IPI with cry PMID:10417378; IPI with per PMID:17452449; IPI with per PMID:19402744; IPI with per PMID:19402751; 1 more
- CG18766: enables, IPI with CG17122 PMID:14605208; IPI with CG17122 PMID:37061542
- ftz-f1: enables, IPI with ftz PMID:11157757; IPI with ftz PMID:11592991
- kay: enables, IPI with Cka PMID:11865058; IPI with Jra PMID:14605208; IPI with HDAC1 PMID:16391236; IPI with chm PMID:16391236; 4 more
- H2.0: enables, IPI with CG30324 PMID:37061542
- Uro: enables, IPI with Mtr3 PMID:37061542
- cni: enables, IPI with grk PMID:16396907
- hemo: enables, IPI with 14-3-3zeta PMID:27015288
- CG10681: enables, IPI with Tm1 PMID:37061542; IPI with BORCS6 PMID:37061542
- CkIIbeta: enables, IPI with CkIIalpha PMID:12446764; IPI with CkIIalpha PMID:24013921; IPI with CkIIalpha PMID:38944040
- MED21: enables, IPI with MED6 PMID:12021283; IPI with MED4 PMID:12021283; IPI with LTV1 PMID:15477388; IPI with MED7 PMID:15477388; 1 more
- Mef2: enables, IPI with Tbp PMID:24075010
- Cks30A: enables, IPI with Cdk1 PMID:8610160; IPI with Cdk2 PMID:8610160
- Slbp: enables, IPI with Sym PMID:19450530
- CIAPIN1: enables, IPI with Grx3 PMID:37061542; IPI with Grx3 PMID:38944040
- CG32767: enables, IPI with UniProtKB:O96757 PMID:12767830; IPI with Lpt PMID:30995488
- tub: enables, IPI with pll PMID:10330490; IPI with pll PMID:10512628; IPI with pll PMID:10589682; IPI with pll PMID:12351681; 4 more
- per (period): enables, IPI with cry PMID:11448767; IPI with dco PMID:17452449; IPI with tim PMID:17452449; IPI with Clk PMID:17452449; 1 more
- capt: enables, IPI with Act87E PMID:38944040
- Cks85A: enables, IPI with Skp2 PMID:14605208; IPI with Cdk1 PMID:15575970; IPI with Skp2 PMID:15575970; IPI with Cdk1 PMID:16603075; 1 more
- PRL-1: enables, IPI with uex PMID:31404830; IPI with uex (occurs in plasma membrane) PMID:31404830
- Trmt61 (tRNA methyltransferase 61): enables, IPI with Trmt6 PMID:19079254; IPI with Trmt6 PMID:38944040
- Dark: enables, IPI with Dronc PMID:10984473; IPI with Dronc PMID:20700104; IPI with Dronc PMID:21220123
- stumps: enables, IPI with gus PMID:12767830; IPI with Hsc70-4 PMID:12767830; IPI with hay PMID:12767830; IPI with Hr39 PMID:12767830; 8 more
- mtm: enables, IPI with Sbf PMID:22648168
- CG4045: enables, IPI with wuho PMID:38944040; IPI with wuho PMID:39317727
- dpr2: enables, IPI with cDIP PMID:23827685; IPI with DIP-theta PMID:23827685; IPI with DIP-eta PMID:23827685
- Klc: enables, IPI with syd PMID:11106729; IPI with Aplip1 PMID:11912189; IPI with Khc PMID:14605208; IPI with Khc PMID:20547877; 1 more
- CG10340: enables, IPI with ATPsynbeta PMID:14605208; IPI with ATPsynbeta PMID:25294943
- fws (four way stop): enables, IPI with CG13171 PMID:37061542
- MSBP: enables, IPI with CG9689 PMID:37061542
- CG14717: enables, IPI with Fnta PMID:37061542
- brk: enables, IPI with CtBP PMID:14605208; IPI with hale PMID:14605208; IPI with CtBP PMID:30995488
- Prosbeta1: enables, IPI with Trs33 PMID:37061542
- Rlip: enables, IPI with Reps PMID:12529414; IPI with numb PMID:12775724; IPI with CycB PMID:12775724
- fl(2)d: enables, IPI with so PMID:24690230; IPI with Flacc PMID:25294943; IPI with Flacc PMID:29555755
- MCTS1: enables, IPI with DENR PMID:14605208; IPI with DENR PMID:38944040
- Grip: enables, IPI with fz2 PMID:16682643; IPI with ed PMID:16858411; IPI with UniProtKB:Q9BN17 PMID:16858411; IPI with kon PMID:18039972; 1 more
- kuz: enables, IPI with Tsp3A PMID:23091066
- MTA1-like: enables, IPI with Caf1-55 PMID:25294943; IPI with Caf1-55 PMID:38944040
- inaD: enables, IPI with inaC PMID:11342563; IPI with Fkbp59 PMID:11514552; IPI with inaF-B PMID:17968007; IPI with UniProtKB:A3RLX3 PMID:21703451; 10 more
- Etfb: enables, IPI with wal PMID:14605208; IPI with wal PMID:37061542
- HDAC3: enables, IPI with ebi PMID:18309295; IPI with Smyd4-2 PMID:18714374; IPI with brm PMID:24618901
- Rsph3: enables, IPI with Pka-R1 PMID:37061542; IPI with e(y)2 PMID:37061542
- rad50: enables, IPI with mre11 PMID:19520832; IPI with mre11 PMID:38944040
- dpn: enables, IPI with UniProtKB:Q86PA6 PMID:7651341
- His2B:CG33878: enables, IPI with UniProtKB:O15265 PMID:20634802
- ntc: enables, IPI with PI31 PMID:14605208; IPI with SkpA PMID:15575970; IPI with SkpB PMID:15575970; IPI with SkpA PMID:16603075; 2 more
- CG9689: enables, IPI with MSBP PMID:37061542
- cnn: enables, IPI with Cen PMID:19427213; IPI with Sas-4 PMID:21694707
- Polr3E: enables, IPI with Sxl PMID:10521666
- Rpn10 (Regulatory particle non-ATPase 10): enables, IPI with Ubc4 PMID:11862484; IPI with Ubqn PMID:19079254; IPI with Ubqn PMID:21973017
- Gclc: enables, IPI with Gclm PMID:11698394; IPI with Gclm PMID:12954617
- His3:CG33812: enables, IPI with asf1 PMID:10591219; IPI with UniProtKB:Q92831 PMID:16322561; IPI with UniProtKB:Q92831 PMID:16415179; IPI with Scm PMID:17932512; 3 more
- svp: enables, IPI with rig PMID:14645129
- Fas2: enables, IPI with Appl PMID:15976083; IPI with UniProtKB:Q9GQQ6 PMID:15976083; IPI with CG33543 PMID:23827685; IPI with fipi PMID:23827685
- lola: enables, IPI with JIL-1 PMID:12538650
- bgcn: enables, IPI with bam PMID:19470484; IPI with bam PMID:19556547; IPI with bam PMID:25119050
- Unr: enables, IPI with Sxl PMID:25209665; IPI with pAbp PMID:36688322
- beat-IIa: enables, IPI with side PMID:23827685; IPI with side-IV PMID:23827685
- Rab8 (Rab8): enables, IPI with strat PMID:28228250; IPI with DZIP1 (occurs in ciliary base) PMID:33370260; IPI with strat PMID:37061542
- Liprin-beta: enables, IPI with Liprin-alpha PMID:21084592
- Lst8 (Lst8): enables, IPI with mTor PMID:22493059; IPI with sau PMID:36435842
- Hr3: enables, IPI with rig PMID:14645129
- dpr16: enables, IPI with DIP-epsilon PMID:23827685; IPI with DIP-gamma PMID:23827685; IPI with DIP-zeta PMID:23827685
- CG33672: enables, IPI with Grx3 PMID:14605208; IPI with Grx5 PMID:37061542; IPI with Grx3 PMID:38944040
- btsz (bitesize): enables, IPI with Moe PMID:16862128
- insc: enables, IPI with corn PMID:11707517
- mib1: enables, IPI with Delta PMID:15829515; IPI with Ser PMID:15829515
- Wee1: enables, IPI with Klp61F PMID:19800237
- zuc (zucchini): enables, IPI with Miga PMID:26711011
- Topors: enables, IPI with hry PMID:14871887; IPI with su(Hw) PMID:16209949; IPI with mod(mdg4) PMID:16209949
- snf: enables, IPI with THG PMID:14605208; IPI with U2A PMID:37061542; IPI with U2A PMID:38944040
- CG8004: enables, IPI with CG9393 PMID:14605208; IPI with CG15084 PMID:37061542; IPI with CG9393 PMID:37061542
- 14-3-3zeta: enables, IPI with Slob PMID:10230800; IPI with yki PMID:18256197; IPI with hemo PMID:27015288; IPI with sau PMID:36435842
- brm: enables, IPI with mor PMID:10809665; IPI with osa PMID:10809665; IPI with mor (occurs in RSC-type complex) PMID:10809665; IPI with CycE PMID:12093739; 12 more
- DIP2: enables, IPI with disco PMID:12137943
- dpr11 (defective proboscis extension response 11): enables, IPI with DIP-beta PMID:23827685; IPI with DIP-gamma PMID:23827685; IPI with cDIP PMID:23827685
- mei-9: enables, IPI with mus312 PMID:12504024; IPI with Ercc1 PMID:12504024; IPI with hdm PMID:18957705; IPI with mus312 PMID:19595722
- U2af38: enables, IPI with U2af50 PMID:14605208; IPI with U2af50 PMID:25294943
- CSN4: enables, IPI with CSN7 PMID:10531038; IPI with bam PMID:25119050; IPI with CSN7 PMID:25119050; IPI with CSN6 PMID:25119050; 5 more
- Nlp: enables, IPI with Nph PMID:38944040
- NC2beta: enables, IPI with NC2alpha PMID:11062130; IPI with Taf11 PMID:14605208; IPI with UniProtKB:Q9GSP1 PMID:30995488
- msd5: enables, IPI with dgt6 PMID:19369198; IPI with dgt6 PMID:38944040
- Wdr82: enables, IPI with su(sable) PMID:26577379
- Syx8: enables, IPI with Syx1A PMID:19079254; IPI with Syx7 PMID:19079254; IPI with Vti1b PMID:38944040; IPI with Syx1A PMID:38944040; 1 more
- Col4a1: enables, IPI with dpp PMID:18701888
- fzy: enables, IPI with CycA PMID:24019759; IPI with CycA PMID:38944040
- 18w: enables, IPI with side-IV PMID:23827685
- gek: enables, IPI with Cdc42 PMID:9371783
- His1:CG33825: enables, IPI with Su(var)205 PMID:23559249; IPI with Su(var)3-9 PMID:23559249
- Hs6st: enables, IPI with Hsepi PMID:24133213
- His3:CG31613: enables, IPI with asf1 PMID:10591219; IPI with UniProtKB:Q92831 PMID:16322561; IPI with UniProtKB:Q92831 PMID:16415179; IPI with Scm PMID:17932512; 3 more
- Mnt: enables, IPI with Max PMID:16055719
- CG15445: enables, IPI with achi PMID:38944040
- Eb1: enables, IPI with UniProtKB:O77291 PMID:12842007; IPI with sinah PMID:14605208; IPI with dia PMID:19279137; IPI with CG32371 PMID:37061542
- Snx16: enables, IPI with nwk PMID:21464232
- srp (serpent): enables, IPI with ush PMID:12374748
- euc: enables, IPI with Pp2B-14D PMID:37061542
- Mec2: enables, IPI with sns PMID:18971929
- da: enables, IPI with sc PMID:7651341; IPI with dpn PMID:7651341; IPI with sisA PMID:7651341
- mRpS25: enables, IPI with Sh3beta PMID:25294943
- Nup214: enables, IPI with mbo PMID:14638854; IPI with emb PMID:17032737; IPI with mbo, emb PMID:17032737
- Act5C: enables, IPI with spir PMID:20538977; IPI with spir PMID:22106272
- PGRP-LC: enables, IPI with pirk PMID:18688280; IPI with PGRP-LF PMID:21372849
- Mer (Merlin): enables, IPI with ex PMID:10683183; IPI with kibra PMID:20159598; IPI with wts (occurs in plasma membrane) PMID:24012335; IPI with arm PMID:8666669; 1 more
- numb: enables, IPI with Rlip PMID:12775724; IPI with spdo PMID:12919675; IPI with mol PMID:14670962; IPI with UniProtKB:Q05513 PMID:17203073; 1 more
- pum: enables, IPI with Not1 PMID:35850301; IPI with Rga PMID:35850301
- Lar (Leukocyte-antigen-related-like): enables, IPI with Abl PMID:10069336; IPI with ena PMID:10069336; IPI with Liprin-alpha PMID:11931739; IPI with Liprin-alpha PMID:16864797
- e(r): enables, IPI with CG8929 PMID:14605208; IPI with CG8929 PMID:38944040
- Sas-4: enables, IPI with asl PMID:20852615
- Klp10A: enables, IPI with Alms1a PMID:32965218
- stnA: enables, IPI with Syt1 PMID:11069931; IPI with Syt1 (occurs in synaptic vesicle) PMID:11069931; IPI with stnB PMID:11069931
- eIF4E1: enables, IPI with eIF4G1 PMID:14685270; IPI with cup PMID:14685270; IPI with me31B PMID:14723848; IPI with cup PMID:14723848; 8 more
- kni: enables, IPI with CtBP PMID:14605208; IPI with CtBP PMID:17972097; IPI with gro PMID:19805071; IPI with CtBP PMID:19805071; 1 more
- His1:CG33822: enables, IPI with Su(var)205 PMID:23559249; IPI with Su(var)3-9 PMID:23559249
- GstD8: enables, IPI with GstD1 PMID:38944040; IPI with GstD7 PMID:38944040; IPI with GstD10 PMID:38944040
- Polr2D: enables, IPI with Polr2G PMID:12482983
- Rrp40 (Ribosomal RNA processing 40): enables, IPI with Rrp46 PMID:38944040
- Cbl: enables, IPI with drk PMID:21340027
- CG12470: enables, IPI with CG14864 PMID:14605208; IPI with CG4286 PMID:14605208; IPI with CG14864 PMID:37061542; IPI with CG4286 PMID:37061542
- ND-30: enables, IPI with sicily PMID:23509070
- par-1: enables, IPI with hpo PMID:23940457; IPI with sav PMID:23940457
- chn: enables, IPI with CoRest PMID:16763555; IPI with Rel PMID:30995488
- CG11882 (uncharacterized protein): enables, IPI with Clc PMID:14605208; IPI with Clc PMID:37061542; IPI with Clc PMID:38944040
- akirin: enables, IPI with Rel PMID:25180232; IPI with Bap60 PMID:25180232
- Su(Tpl) (Suppressor of Triplolethal): enables, IPI with Eaf PMID:18562276
- mats: enables, IPI with wts PMID:15766530; IPI with trc PMID:15975907; IPI with hpo PMID:17347649
- MED23: enables, IPI with MED6 PMID:12021283
- nrv1: enables, IPI with NKAIN PMID:17606467
- gw: enables, IPI with AGO1 PMID:16815998; IPI with AGO1 PMID:18345015; IPI with AGO1 PMID:19383769; IPI with AGO1 PMID:20530530; 12 more
- Ravus: enables, IPI with AP-1mu PMID:37061542
- Frq2: enables, IPI with ric8a PMID:25074811
- mgr: enables, IPI with Pfdn2 PMID:14605208; IPI with Pfdn5 PMID:37061542; IPI with Pfdn5 PMID:38944040; IPI with Pfdn2 PMID:38944040
- LS2: enables, IPI with U2af38 PMID:21406555
- Su(dx): enables, IPI with Cdc37 PMID:15575970; IPI with Cdc37 PMID:37061542
- CSN6: enables, IPI with CSN5 PMID:14605208; IPI with CSN4 PMID:25119050; IPI with CSN7 PMID:25119050; IPI with CSN5 PMID:25119050; 4 more
- Cdc42: enables, IPI with mbt PMID:12490550; IPI with Whamy PMID:19633175; IPI with par-6 PMID:22078569; IPI with Frl PMID:26801180; 3 more
- Cln7: enables, IPI with Rheb PMID:31666534
- Rab1: enables, IPI with temp PMID:24492843; IPI with garz PMID:28100664; IPI with sau PMID:28100664
- smg: enables, IPI with cup PMID:14685270
- ninaE: enables, IPI with Arr2 PMID:15014127
- CG7824: enables, IPI with CG2712 PMID:14605208
- E(spl)mbeta-HLH: enables, IPI with tap PMID:14605208; IPI with tap PMID:37061542
- Trs33: enables, IPI with CG5160 PMID:14605208; IPI with Prosbeta1 PMID:37061542; IPI with CG5160 PMID:37061542
- spn-F: enables, IPI with IKKepsilon PMID:14605208; IPI with jvl PMID:14605208; IPI with IKKepsilon PMID:18796167; IPI with IKKepsilon PMID:24019068; 5 more
- DIP-delta: enables, IPI with dpr12 PMID:23827685; IPI with cDIP PMID:23827685
- car: enables, IPI with dor PMID:10549280; IPI with car, dor, Vps16A, Vps8 PMID:27253064
- CG11885: enables, IPI with CG13319 PMID:14605208; IPI with CG13319 PMID:38944040
- sav: enables, IPI with hpo PMID:14605208; IPI with kibra PMID:20159598; IPI with jub PMID:20303269; IPI with par-1 PMID:23940457; 2 more
- wdp: enables, IPI with dome PMID:25923769
- corn: enables, IPI with insc PMID:11707517
- Atg13: enables, IPI with Atg101 PMID:14605208; IPI with Atg101 PMID:24895579; IPI with Atg101 PMID:38944040
- CG13344: enables, IPI with eff PMID:14605208; IPI with eff PMID:37061542
- pic (piccolo): enables, IPI with UniProtKB:Q7K0T0 PMID:18381890; IPI with Fbw5 PMID:18381890
- CG11583: enables, IPI with CG1542 PMID:37061542; IPI with CG1542 PMID:38944040
- xmas: enables, IPI with e(y)2 PMID:18034162; IPI with e(y)2 (occurs in nuclear envelope; occurs in polytene chromosome) PMID:18034162; IPI with Orc3 PMID:27016737; IPI with piwi PMID:28472469; 1 more
- CG7786: enables, IPI with CG16813 PMID:23661758
- fra: enables, IPI with NetB PMID:23827685
- Sem1 (Suppressor of exocyst mutations 1): enables, IPI with PCID2 PMID:14605208
- Dsp1: enables, IPI with UniProtKB:P23497-3 PMID:9636147
- Nubp1: enables, IPI with Nubp2 PMID:14605208; IPI with Nubp2 PMID:37061542
- Pc: enables, IPI with E(z), Nup93-1 PMID:31784359
- ptc: enables, IPI with CG5504 PMID:12783860; IPI with Sxl PMID:17284519; IPI with ihog PMID:20048000
- CG30324: enables, IPI with Cdlc2 PMID:37061542; IPI with H2.0 PMID:37061542; IPI with ctp PMID:38944040
- Mlc-c: enables, IPI with asp PMID:16917818
- Fitm (Fat storage inducing transmembrane protein): enables, IPI with UniProtKB:O96757 PMID:12767830
- cpa: enables, IPI with cpb PMID:14605208; IPI with cpb PMID:38944040
- Crag: enables, IPI with Rab11 PMID:23226104
- drk: enables, IPI with dos PMID:12128212; IPI with Cbl PMID:21340027; IPI with Ack PMID:22615583; IPI with Sos PMID:35952612; 5 more
- Mad: enables, IPI with Smurf PMID:11703946; IPI with Smurf PMID:12754252; IPI with vis PMID:14645536; IPI with eIF4A PMID:17115029; 2 more
- Mad1: enables, IPI with Mgtor PMID:31913420
- CG8320: enables, IPI with fz PMID:38381787
- Tnks: enables, IPI with PI31 PMID:23622245
- Prosalpha3 (Proteasome alpha3 subunit): enables, IPI with Prosalpha2 PMID:19079254; IPI with PI31 PMID:23622245; IPI with Prosalpha2 PMID:38944040
- run (runt): enables, IPI with Bro PMID:14605208
- BNIP3: enables, IPI with Rtnl1 PMID:37061542
- CG14488: enables, IPI with stck PMID:14605208; IPI with stck PMID:37061542
- His3:CG33866 (histone H3): enables, IPI with asf1 PMID:10591219; IPI with UniProtKB:Q92831 PMID:16322561; IPI with UniProtKB:Q92831 PMID:16415179; IPI with Scm PMID:17932512; 3 more
- Cdk2: enables, IPI with UniProtKB:Q24159 PMID:14613974; IPI with CycK PMID:15575970; IPI with UniProtKB:P91654 PMID:16603075; IPI with UniProtKB:Q24159 PMID:16603075; 5 more
- Ercc1: enables, IPI with mei-9 PMID:12504024; IPI with hdm PMID:18957705
- CG6610: enables, IPI with LSm7 PMID:14605208; IPI with CG9344 PMID:14605208; IPI with LSm7 PMID:20353594; IPI with CG9344 PMID:20353594; 2 more
- E(spl)m8-HLH: enables, IPI with CkIIalpha PMID:11208814; IPI with gro PMID:14605208; IPI with Hr78 PMID:30995488; IPI with gro PMID:9371806
- dap: enables, IPI with Cdk2 PMID:16603075; IPI with Cdk2 PMID:7809159
- Prx4: enables, IPI with Diap1 PMID:12356728
- His1:CG33804: enables, IPI with Su(var)205 PMID:23559249; IPI with Su(var)3-9 PMID:23559249
- Vps35: enables, IPI with wls PMID:18160348; IPI with iPLA2-VIA PMID:29909971
- Kap3: enables, IPI with Apc2 PMID:19279137
- CG18371: enables, IPI with Nadk1a PMID:37061542
- tsh: enables, IPI with arm PMID:9707400
- beat-Ia: enables, IPI with side PMID:23827685
- CG9098: enables, IPI with p130CAS PMID:14605208; IPI with p130CAS PMID:38944040
- swm: enables, IPI with ZC3H3 PMID:19364924
- nrm: enables, IPI with CG5597 PMID:23827685
- Pde6: enables, IPI with PrBP PMID:18503409
- trr: enables, IPI with ash2 (occurs in embryo) PMID:23197473
- Cdk12: enables, IPI with CycK PMID:16603075; IPI with CycK PMID:38944040
- Arpc3A: enables, IPI with Arpc2 PMID:19079254; IPI with Arpc2 PMID:38944040
- Rok: enables, IPI with Rho1 PMID:10570971; IPI with Shrm PMID:20549743; IPI with Shrm PMID:22493320
- eIF4E5: enables, IPI with Thor PMID:15804566
- hay: enables, IPI with UniProtKB:O96757 PMID:12767830
- HDAC4: enables, IPI with foxo PMID:21565616
- Nacalpha: enables, IPI with bic PMID:14605208; IPI with UniProtKB:Q9U9Q7 PMID:15239960; IPI with bic PMID:38944040
- Dysb: enables, IPI with Snapin PMID:20015953; IPI with Blos4 PMID:20015953
- pAbp: enables, IPI with gw PMID:21063388; IPI with UniProtKB:Q9HCJ0-1 PMID:21063388; IPI with UniProtKB:Q9UPQ9 PMID:21063388; IPI with eIF4E1 PMID:21331043; 5 more
- Arp10: enables, IPI with bic PMID:37061542
- Lamtor3: enables, IPI with Lamtor2 PMID:14605208; IPI with Lamtor2 PMID:37061542
- metro: enables, IPI with veli PMID:14605208
- PolG1: enables, IPI with PolG2 (occurs in gamma DNA polymerase complex) PMID:11294646; IPI with PolG2 (occurs in gamma DNA polymerase complex) PMID:15537632
- slmb: enables, IPI with SkpA PMID:15575970; IPI with SAK PMID:20852615; IPI with SAK PMID:23000383; IPI with SkpA PMID:24068890; 3 more
- Polr2C: enables, IPI with Polr2J PMID:14605208; IPI with Polr2J PMID:37061542
- Syx7: enables, IPI with Vps45 PMID:18685079; IPI with Syx8 PMID:19079254; IPI with Vps33B PMID:19158398; IPI with Syx8 PMID:38944040
- CG2021: enables, IPI with CG17768 PMID:14605208; IPI with CG10418 PMID:14605208; IPI with LSm7 PMID:20353594; IPI with CG17768 PMID:20353594; 8 more
- wash: enables, IPI with spir PMID:19633175
- GstD10: enables, IPI with GstD1 PMID:38944040; IPI with GstD8 PMID:38944040; IPI with GstD7 PMID:38944040
- mib2: enables, IPI with cmb PMID:37061542; IPI with cmb PMID:38944040
- Obsc: enables, IPI with mask PMID:26251439
- sqa: enables, IPI with Atg1 PMID:21169990

GO term: protein binding
Binding to a protein.
Identifier: GO:0005515
Synonyms: protein amino acid binding
Parent terms: is a binding
Child terms with annotated genes: SNARE binding (45); G-protein alpha-subunit binding (5); p53 binding (6); opsin binding (2); signaling receptor binding (213); calmodulin binding (34); lamin binding (3); beta-catenin binding (13); cytoskeletal protein binding (345); transcription factor binding (147); Wnt-protein binding (18); growth factor binding (6); enzyme binding (443); protein domain specific binding (72); cytokine binding (14); clathrin binding (13); cyclin binding (5); GTP-dependent protein binding (3); heat shock protein binding (44); translation initiation factor binding (25); G-protein beta-subunit binding (4); ubiquitin-like protein binding (37); GTPase activating protein binding (8); apolipoprotein binding (3); co-receptor binding (1); histone binding (57); identical protein binding (188); ATP-dependent protein binding (2); SMC family protein binding (1); proteoglycan binding (4); phosphatidylinositol 3-kinase binding (5); insulin binding (2); insulin receptor substrate binding (1); transmembrane transporter binding (5); S100 protein binding (1); alpha-catenin binding (2); dynein light chain binding (17); dynein heavy chain binding (22); dynein intermediate chain binding (34); SMAD binding (9); virion binding (2); protein dimerization activity (337); calcium-dependent protein binding (1); cell adhesion molecule binding (81); protein kinase A binding (11); protein-folding chaperone binding (49); phosphoprotein binding (17); misfolded protein binding (6); dynein light intermediate chain binding (20); translation elongation factor binding (2); proline-rich region binding (1); 14-3-3 protein binding (4); hedgehog family protein binding (4); scaffold protein binding (3); cullin family protein binding (18); SOCS family protein binding (1); modification-dependent protein binding (23); glycosylated region protein binding (1); extracellular matrix protein binding (2); splicing factor binding (1)
